PMC1828071__F2
Homo sapiens, Harmonizome dataset PFOCR Pathway Figure Associations 2023

Insulin-mediated activation of PI3K signaling pathways (Pathway Figure Optical Character Recognition, )

Study: PMC1828071
Link: https://pfocr.wikipathways.org/figures/PMC1828071__F2.html
Set type: pathway

Genes (11):
BAD, PDE3B, FOXO1, TSC2, PI3, PDK2, PDK1, TSC1, RHEB, MTOR, RICTOR
